Set: GOCC_MICOS_COMPLEX
Species: Homo sapiens
Database: MSigDB 2026.2.Hs, GO cellular component
Description: MICOS complex
Exact source: GO:0061617

Members (8):
- APOOL (apolipoprotein O like)
- APOO (apolipoprotein O)
- MICOS13 (mitochondrial contact site and cristae organizing system subunit 13)
- IMMT (inner membrane mitochondrial protein)
- CHCHD3 (coiled-coil-helix-coiled-coil-helix domain containing 3)
- MICOS10 (mitochondrial contact site and cristae organizing system subunit 10)
- CHCHD6 (coiled-coil-helix-coiled-coil-helix domain containing 6)
- CHCHD10 (coiled-coil-helix-coiled-coil-helix domain containing 10)
